vagus nerve development
Homo sapiens, Harmonizome dataset GO Biological Process Annotations 2015

The process whose specific outcome is the progression of the vagus nerve over time, from its formation to the mature structure. This nerve is primarily sensory but also has visceromotor components. It originates in the brain stem and controls many autonomic functions of the heart, lungs, stomach, pharynx, larynx, trachea, esophagus and other gastrointestinal tract components. It controls some motor functions such as speech. The sensory branches mediate sensation from the pharynx, larynx, thorax and abdomen; it also innervates taste buds in the epiglottis. (Gene Ontology, GO_0021564)

Link: http://amigo.geneontology.org/amigo/term/GO:0021564
Set type: biological process

Genes (1):
NAV2
